Organism: Saccharomyces cerevisiae S288C
Source: Saccharomyces Genome Database phenotype annotations

Genes whose perturbation gives this phenotype (10):
- ARG1 (argininosuccinate synthase): null, systematic mutation set PMID:20610602
- ARG3 (ornithine carbamoyltransferase): null, systematic mutation set PMID:20610602
- ARG56 (bifunctional acetylglutamate kinase/N-acetyl-gamma-glutamyl-phosphate reductase): reduction of function, classical genetics, 7.4-fold increase in levels of ornithine PMID:32805427; reduction of function, classical genetics PMID:35543513
- CAR1 (arginase): overexpression, classical genetics, acetic acid (5.0mg/ml), 60% increase in the intracellular levels of ornithine in the overexpressor relative to wt cells carr PMID:38882181
- CPA1 (carbamoyl-phosphate synthase (glutamine-hydrolyzing) CPA1): null, systematic mutation set PMID:20610602
- CPA2 (carbamoyl-phosphate synthase (glutamine-hydrolyzing) CPA2): null, systematic mutation set PMID:20610602
- DAL81 (Dal81p): null, classical genetics, YNB proline (10mM), slight reduction in the intracellular content (μmol) of ornithine per gram of dry cell weight relati PMID:40556772
- DUR12 (bifunctional urea carboxylase/allophanate hydrolase): null, systematic mutation set PMID:20610602
- UGA3 (Uga3p): null, classical genetics, YNB proline (10mM), slight increase in the intracellular content (μmol) of ornithine per gram of dry cell weight relativ PMID:40556772
- YOR302W (uncharacterized protein): null, systematic mutation set PMID:20610602

Phenotype: chemical compound accumulation: increased (ornithine)
Parent terms: is a chemical compound accumulation: increased
